PD178571
Homo sapiens, Probes & Drugs

Targets (5):
- CHRM3 (cholinergic receptor muscarinic 3): biochemical pActivity 5.68
- CHRM4 (cholinergic receptor muscarinic 4): biochemical pActivity 5.68
- CHRM1 (cholinergic receptor muscarinic 1): biochemical pActivity 5.68
- CHRM2 (cholinergic receptor muscarinic 2): biochemical pActivity 5.68
- CHRM5 (cholinergic receptor muscarinic 5): biochemical pActivity 5.68
